positive regulation of ureter smooth muscle cell differentiation
Macaca mulatta, Gene Ontology annotations

Any process that activates or increases the frequency, rate or extent of ureter smooth muscle cell differentiation.

Identifier: GO:2000063
Parent terms: is a positive regulation of smooth muscle cell differentiation; is a positive regulation of multicellular organismal process; is a regulation of ureter smooth muscle cell differentiation
Regulates: positively regulates ureter smooth muscle cell differentiation
Aspect: biological process
Evidence codes: IEA electronic annotation

Genes annotated directly (1):
- SHH (sonic hedgehog signaling molecule): involved in, IEA
